intestinal cancer
Danio rerio, Alliance of Genome Resources disease annotations

A gastrointestinal system cancer that is located in the intestine.

Identifier: DOID:10155
Synonyms: intestinal cancers; intestines cancer; malignant intestinal tumors; malignant neoplasm of intestine
Parent terms: is a gastrointestinal system cancer; is a Intestinal Neoplasms
Child terms with annotated genes: small intestine cancer (15); large intestine cancer (633)
Further genes annotated only to more specific terms: 606
Evidence codes: IEA electronic annotation

Associated genes (65):
- smad10b (SMAD family member 10b): implicated via orthology, IEA based on Med (Dme)
- smad4a (SMAD family member 4a): implicated via orthology, IEA based on Med (Dme)
- itgb6 (integrin subunit beta 6): implicated via orthology, IEA based on mys (Dme)
- rab11bb (RAB11B, member RAS oncogene family, b): implicated via orthology, IEA based on Rab11 (Dme)
- neurl1ab (neuralized E3 ubiquitin protein ligase 1Ab): implicated via orthology, IEA based on neur (Dme)
- ptpn1 (protein tyrosine phosphatase non-receptor type 1): implicated via orthology, IEA based on Ptp61F (Dme)
- fynb (FYN proto-oncogene, Src family tyrosine kinase b): implicated via orthology, IEA based on Src42A (Dme)
- sox14 (SRY-box transcription factor 14): implicated via orthology, IEA based on Sox21a (Dme)
- zgc:55558 (zgc:55558): implicated via orthology, IEA based on Ras85D (Dme)
- mre11a (MRE11 homolog A, double strand break repair nuclease): implicated via orthology, IEA based on MRE11 (Sce)
- itgb3a (integrin subunit beta 3a): implicated via orthology, IEA based on mys (Dme)
- itgb1a (integrin subunit beta 1a): implicated via orthology, IEA based on mys (Dme)
- ptk6b (PTK6 protein tyrosine kinase 6b): implicated via orthology, IEA based on Src42A (Dme)
- mpc2b (mitochondrial pyruvate carrier 2b): implicated via orthology, IEA based on Mpc2a (Dme)
- erbb4a (erb-b2 receptor tyrosine kinase 4a): implicated via orthology, IEA based on Egfr (Dme)
- tp63 (tumor protein p63): implicated via orthology, IEA based on p53 (Dme)
- smad10a (SMAD family member 10a): implicated via orthology, IEA based on Med (Dme)
- neurl1aa (neuralized E3 ubiquitin protein ligase 1Aa): implicated via orthology, IEA based on neur (Dme)
- tp73 (tumor protein p73): implicated via orthology, IEA based on p53 (Dme)
- hrasa (HRas proto-oncogene, GTPase a): implicated via orthology, IEA based on Ras85D (Dme)
- emc1 (ER membrane protein complex subunit 1): implicated via orthology, IEA based on EMC1 (Dme)
- erbb2 (erb-b2 receptor tyrosine kinase 2): implicated via orthology, IEA based on Egfr (Dme)
- notch3 (notch receptor 3): implicated via orthology, IEA based on N (Dme)
- itgb3b (integrin subunit beta 3b): implicated via orthology, IEA based on mys (Dme)
- yrk (Yes-related kinase): implicated via orthology, IEA based on Src42A (Dme)
- fyna (FYN proto-oncogene, Src family tyrosine kinase a): implicated via orthology, IEA based on Src42A (Dme)
- erbb3a (erb-b2 receptor tyrosine kinase 3a): implicated via orthology, IEA based on Egfr (Dme)
- smad1 (SMAD family member 1): implicated via orthology, IEA based on Mad (Dme)
- rab11al (RAB11a, member RAS oncogene family, like): implicated via orthology, IEA based on Rab11 (Dme)
- si:ch73-383l1.1 (si:ch73-383l1.1): implicated via orthology, IEA based on Egfr (Dme)
- rab11a (RAB11a, member RAS oncogene family): implicated via orthology, IEA based on Rab11 (Dme)
- ptk6a (PTK6 protein tyrosine kinase 6a): implicated via orthology, IEA based on Src64B (Dme)
- smad9 (SMAD family member 9): implicated via orthology, IEA based on Mad (Dme)
- itgb1b.2 (integrin, beta 1b.2): implicated via orthology, IEA based on mys (Dme)
- sox21b (SRY-box transcription factor 21b): implicated via orthology, IEA based on Sox21a (Dme)
- mpc2a (mitochondrial pyruvate carrier 2a): implicated via orthology, IEA based on Mpc2a (Dme)
- erbb4b (erb-b2 receptor tyrosine kinase 4b): implicated via orthology, IEA based on Egfr (Dme)
- hrasb (HRas proto-oncogene, GTPase b): implicated via orthology, IEA based on Ras85D (Dme)
- zgc:86609 (zgc:86609): implicated via orthology, IEA based on EMC3 (Dme)
- yes1 (YES proto-oncogene 1, Src family tyrosine kinase): implicated via orthology, IEA based on Src64B (Dme)
- rab11ba (RAB11B, member RAS oncogene family, a): implicated via orthology, IEA based on Rab11 (Dme)
- apc2 (APC regulator of WNT signaling pathway 2): implicated via orthology, IEA based on Apc (Dme), Apc2 (Dme)
- blk (BLK proto-oncogene, Src family tyrosine kinase): implicated via orthology, IEA based on Src42A (Dme)
- sox19a (SRY-box transcription factor 19a): implicated via orthology, IEA based on Sox21a (Dme)
- smad4b (SMAD family member 4b): implicated via orthology, IEA based on Med (Dme)
- ptenb (phosphatase and tensin homolog B): implicated via orthology, IEA based on Pten (Dme)
- src (SRC proto-oncogene, non-receptor tyrosine kinase): implicated via orthology, IEA based on Src42A (Dme)
- itgb5 (integrin subunit beta 5): implicated via orthology, IEA based on mys (Dme)
- itgb1b (integrin subunit beta 1b): implicated via orthology, IEA based on mys (Dme)
- wwtr1 (WW domain containing transcription regulator 1): implicated via orthology, IEA based on yki (Dme)
- ptena (phosphatase and tensin homolog A): implicated via orthology, IEA based on Pten (Dme)
- notch1a (notch receptor 1a): implicated via orthology, IEA based on N (Dme)
- frk (fyn related Src family tyrosine kinase): implicated via orthology, IEA based on Src42A (Dme)
- lck (LCK proto-oncogene, Src family tyrosine kinase): implicated via orthology, IEA based on Src42A (Dme)
- notch1b (notch receptor 1b): implicated via orthology, IEA based on N (Dme)
- yap1 (Yes1 associated transcriptional regulator): implicated via orthology, IEA based on yki (Dme)
- lyn (LYN proto-oncogene, Src family tyrosine kinase): implicated via orthology, IEA based on Src42A (Dme)
- egfra (epidermal growth factor receptor a (erythroblastic leukemia viral (v-erb-b) oncogene homolog, avian)): implicated via orthology, IEA based on Egfr (Dme)
- emc3 (ER membrane protein complex subunit 3): implicated via orthology, IEA based on EMC3 (Dme)
- smad5 (SMAD family member 5): implicated via orthology, IEA based on Mad (Dme)
- itgb1b.1 (integrin, beta 1b.1): implicated via orthology, IEA based on mys (Dme)
- tp53 (tumor protein p53): implicated via orthology, IEA based on p53 (Dme)
- nras (NRAS proto-oncogene, GTPase): implicated via orthology, IEA based on Ras85D (Dme)
- ptpn2b (protein tyrosine phosphatase non-receptor type 2b): implicated via orthology, IEA based on Ptp61F (Dme)
- erbb3b (erb-b2 receptor tyrosine kinase 3b): implicated via orthology, IEA based on Egfr (Dme)
